# LAMA2-related muscular dystrophy

Organism: Homo sapiens
Source: GenCC gene-disease validity submissions

Genes (1):
- LAMA2 (laminin subunit alpha 2): definitive (autosomal recessive, ClinGen) PMID:3278318 PMID:8000914; strong (autosomal recessive, PanelApp Australia) PMID:30055037

Identifier: MONDO:0100228
